# Breast cancer in mother 20110 5

Organism: Homo sapiens
Source: Enrichr library UK Biobank GWAS v1
Set type: genes mapped to variants associated with a trait
Resource: https://www.ukbiobank.ac.uk/tag/gwas/

Genes (11):
CCDC170 CCND1 CHD6 KCNN4 MRPS30 NTN4 PTHLH R3HDM2 TOX3 TTC28 ZMIZ1
